# G protein-coupled photoreceptor activity

Organism: Caenorhabditis elegans
Source: Gene Ontology annotations
Aspect: molecular function
Evidence codes: IBA biological aspect of ancestor

Combining with incidental electromagnetic radiation, particularly visible light, and transmitting the signal across the membrane by activating an associated G-protein; promotes the exchange of GDP for GTP on the alpha subunit of a heterotrimeric G-protein complex.

Genes annotated directly: enables, IBA (5):
F57C9.6, nmur-3, npr-3, sro-1, ZK813.5

Identifier: GO:0008020
Synonyms: G protein coupled photoreceptor activity; G-protein coupled photoreceptor activity; photoreceptor activity, G-protein coupled
Parent terms: is a G protein-coupled receptor activity; is a photoreceptor activity
